DEPDC1 (Homo sapiens): relations recorded in curated interaction databases

DEPDC1 interacts with BACE2 (BioGRID) [PMID 33961781]; BSCL2 (BioGRID) [PMID 33961781]; C19orf38 (BioGRID) [PMID 33961781]; CD6 (BioGRID) [PMID 33961781]; CD70 (IntAct/BioGRID) [PMID 28514442, 33961781]; CILK1 (IntAct/BioGRID) [PMID 28514442, 33961781]; CTLA4 (BioGRID) [PMID 33961781]; CUL9 (BioGRID) [PMID 33961781]; DGCR2 (BioGRID) [PMID 33961781]; EFNB1 (BioGRID) [PMID 33961781]; ELAVL1 (BioGRID) [PMID 19322201]; FAM234B (IntAct/BioGRID) [PMID 28514442, 33961781]; FKBP5 (BioGRID) [PMID 35271311]; FOXM1 (IntAct/BioGRID) [PMID 25609649]; GLMP (IntAct/BioGRID) [PMID 28514442, 33961781]; GYPA (BioGRID) [PMID 33961781]; IL27RA (IntAct/BioGRID) [PMID 28514442, 33961781]; KDM3B (IntAct/BioGRID) [PMID 26496610]; LRFN4 (IntAct/BioGRID) [PMID 28514442, 33961781]; LRRC25 (BioGRID) [PMID 33961781]; MORC3 (IntAct/BioGRID) [PMID 26496610]; PDGFRB (IntAct/BioGRID) [PMID 28514442, 33961781]; PSMD14 (BioGRID) [PMID 30745168]; PTGES3 (BioGRID) [PMID 35271311]; RECQL4 (BioGRID) [PMID 29229926].
DEPDC1 interacts with RHOB (BioGRID) [PMID 34079125]; SAPCD2 (IntAct/BioGRID) [PMID 28514442, 33961781]; SIGLECL1 (IntAct/BioGRID) [PMID 28514442, 33961781]; TACSTD2 (BioGRID) [PMID 33961781]; VSIG1 (IntAct/BioGRID) [PMID 28514442, 33961781].